Gene list: abnormal urinary system development
Species: Mus musculus (genes given as human orthologs)
Database: Harmonizome dataset MPO Gene-Phenotype Associations
Description: any anomaly in the differentiation of the organ system that produces, stores, and eliminates urine (Mammalian Phenotype Ontology, MP_0003942)
Link: http://www.informatics.jax.org/searches/Phat.cgi?id=MP:0003942
Set type: phenotype
Association: gene-phenotype associations from phenotyping studies of knockout mice
Measurement: association by various assays depending on phenotype

Genes (95):
AGTR2, AMER1, ARL3, ATMIN, AXIN1, BAG6, BCL2, BDKRB2, BICC1, BMP4, BMP7, CBS, CDH4, CDH6, CDKN1C, CITED2, CTNNBIP1, CYP26A1, DCHS1, DLG1, EMX2, EYA1, FAT4, FGF10, FGF7,
FGFR2, FGFRL1, FOXC1, FOXD1, FRAS1, FREM1, FSTL1, GALC, GATA2, GATA3, GDF11, GDNF, GFRA1, GNAS, GPC3, GREM1, GRIP1, HOXA13, HS2ST1, IGF2BP1, ILK, ITGA8, JMJD6, KIF26B, LAMA5,
LAMC1, LGR4, LHX1, LRP4, LZTS2, MAFB, MKS1, MMP14, MMP17, MYCN, NF1, NMNAT2, NOG, NOTCH2, NPNT, OSR1, PARVA, PAX2, PBX1, PDGFRA, PEX5, PLXNB1, POU3F3, PTGS2, PTRH2,
RDH10, RET, RSPO2, SALL1, SIX1, SIX2, SLC19A1, SLIT2, SPRY1, STK36, TCF21, TRPS1, TSHZ3, TWSG1, VEGFA, WNT11, WNT4, WNT9B, WT1, XDH
